negative regulation of kidney smooth muscle cell differentiation (GO:2000357)
Mus musculus, miEAA, GO Annotations indirect mature

microRNAs (11):
- mmu-miR-126a-5p
- mmu-miR-17-5p
- mmu-miR-1912-3p
- mmu-miR-210-3p
- mmu-miR-344d-3p
- mmu-miR-344e-3p
- mmu-miR-410-3p
- mmu-miR-425-5p
- mmu-miR-669a-3-3p
- mmu-miR-669a-3p
- mmu-miR-669o-3p
